# ZNF438 human tf ARCHS4 coexpression

Organism: Homo sapiens
Source: Enrichr library ARCHS4 TFs Coexp
Set type: genes whose expression correlates most with the named gene across public RNA-seq samples
Resource: http://amp.pharm.mssm.edu/archs4

Genes (299):
TBXAS1, PADI4, LILRA1, AQP9, RSU1, PPBPP2, FGR, CD86, ZNF185, CCR1, PF4V1, LIMS1, NPC2, SCGB1C2, CD14, H2AC6, ALOX12, LY96, CD163, CLEC4E, MXD1, CLEC7A, MCEMP1, GP6, CMTM5,
IL6R, NCF1, C1QA, ASAH1, PTAFR, DAPP1, NINJ1, FRMD3, TREM1, LILRA6, TLR8, DPYD, MOB3C, LAPTM5, DDX11L10, GPR34, DDX60L, SIGLEC14, SIRPB2, RAB7B, SPDYC, AC006116.27, PLEK, PILRA, FCGR1A,
ADAP2, SLC15A3, CAVIN2, KIF28P, LILRB4, MAN2B1, ADGRE2, PSAP, GLIPR2, UBXN11, ADGRE1, GPX1, TSPAN33, EMILIN2, FCGR1BP, STK40, FCER1G, MAX, STAB1, SLC11A1, SLC31A2, PSTPIP2, TUBA8, RP11-142C4.5, CD300LB,
PROK2, MPP1, GPSM3, LITAF, DOK3, MARCHF2, SLC25A43, CHD9, GRN, LILRB2, LCP2, RNF19B, C3AR1, TNFAIP2, IGSF6, AIF1, ZNF782, AP5B1, ITGAM, LSMEM1, TYROBP, PTPN18, ITGAX, FFAR2, ELOVL7,
GBP2, TET2, GFI1B, MS4A7, HCK, CETP, SNAP23, PLA2G7, MX2, IFNGR1, IFI30, LGALS12, FCGRT, LST1, LYN, PLEKHO2, PIK3AP1, C19orf38, MTCO1P28, BATF2, DDX11L1, NCF2, GRAP2, NCOA4, FOLR2,
NPL, RAB31, CASP4, CYTH4, LOC440461, CEBPB, NCBP2L, TLR6, LILRB5, ARHGAP18, NCF1C, FYB1, RGS18, MYO1F, NFAM1, VAV1, SQOR, RUFY1, CD68, PRKCD, SIGLEC1, DDX11L9, GSTA6P, FKBP15, CD84,
IRAK3, TREML3P, STXBP2, CTSB, IRF2, STX11, NAT8B, TNFSF13, TLR1, RGS10, FERMT3, SIGLEC9, FPR2, RP11-1180F24.1, CHST15, ADGRE3, SIGLEC5, ATP6V1B2, OTUD1, CTD-3214H19.16, LRRC25, C5AR1, TM6SF1, ENPP4, SMIM5,
FPR3, CTSS, CLEC1B, AQP10, SMOX, IL17RA, SPI1, FCGR1CP, CLEC12A, TNFRSF1B, MPIG6B, SCGB1C1, TLR2, SKAP2, PTGS1, ITGB2, GPR84, GMIP, ACSL1, GNG11, GGTA1P, AOAH, CXCL16, THEMIS2, CTSA,
F13A1, HCG27, HLA-E, SLC6A6, PPBP, WIPF1, FTL, GCA, LY6G6F, RBL1, RP11-578F21.9, FCGR2B, CXCR2P1, CCR5, PTCRA, OSCAR, MIR1199, CFAP161, TUBB1, NLRC4, SLC43A2, OR52K3P, ACRBP, SH3BGRL, VSIG4,
FO538757.2, CLEC4D, NIBAN1, TLR5, AC018755.18, NT5C3A, IL1R2, LIMS3, DDX11L2, BCL6, TMEM40, CSF1R, ENKUR, DYSF, PLBD1, MAT2A, TYMP, IRF5, RNF149, PIK3R5, HK3, MFSD1, NAIP, PTPRJ, IFNGR2,
WHAMMP2, SIRPA, ARRB2, GASK1A, MNDA, TREML1, LGALS9, ADIPOR1, PTP4A2P2, COXFA4L3, CATSPER1, MMD, TPP1, CD4, PLEKHO1, VASP, CYBB, FPR1, SELP, ALOX5, MS4A4A, MAP3K7CL, GP1BA, CABP5, LILRB3,
CEACAM3, AKAP19, E2F6P4, RASSF2, EMC3, ARAP1, FCGR3A, CTSZ, XXBAC-BPG32J3.20, PF4, BEND2, LHFPL2, PLXNC1, CCRL2, P2RY13, TREM2, PLAUR, TLR4, CSF2RB, HLX, HACD4, PPM1M, EVI2B, NCF4
